# GOBP_CELLULAR_RESPONSE_TO_GONADOTROPIN_RELEASING_HORMONE

Organism: Homo sapiens
Source: MSigDB 2026.2.Hs, GO biological process

cellular response to gonadotropin-releasing hormone

Members (5):
- CRHBP (corticotropin releasing hormone binding protein)
- GNRHR (gonadotropin releasing hormone receptor)
- GNRHR2 (gonadotropin releasing hormone receptor 2 (pseudogene))
- GPR173 (G protein-coupled receptor 173)
- MGARP (mitochondria localized glutamic acid rich protein)

Exact source: GO:0097211
